GO Biological Process Annotations 2025
Organism: Homo sapiens
Source: Harmonizome
curated annotations of genes with biological processes

## uridine metabolic process
The chemical reactions and pathways involving uridine, uracil riboside, a ribonucleoside very widely distributed but occurring almost entirely as phosphoric esters in ribonucleotides and ribonucleic acids. (Gene Ontology, GO_0046108)
Genes: UPP1, UPP2

## positive regulation of matrix metallopeptidase secretion
Genes: BSG, TLR2, TLR4

## negative regulation of leukocyte mediated immunity
Any process that stops, prevents, or reduces the frequency, rate, or extent of leukocyte mediated immunity. (Gene Ontology, GO_0002704)
Genes: JAK3

## vitamin D biosynthetic process
The chemical reactions and pathways resulting in the formation of vitamin D, any of a group of related, fat-soluble compounds that are derived from delta-5,7 steroids and play a central role in calcium metabolism. Specific forms of vitamin D include calciferol (ergocalciferol; vitamin D2) and cholecalciferol (calciol; vitamin D3). (Gene Ontology, GO_0042368)
Genes: CYP27A1, CYP27B1, CYP2R1

## mitochondrial membrane fission
Genes: DNM1L

## ureter urothelium development
The process whose specific outcome is the progression of the urothelium of the ureter over time, from its formation to the mature structure. The urothelium is an epithelium that makes up the epithelial tube of the ureter. (Gene Ontology, GO_0072190)
Genes: OSR1

## L-tryptophan catabolic process to kynurenine
Genes: AFMID, IDO1, IDO2, KYNU, TDO2

## negative regulation of norepinephrine uptake
Any process that stops, prevents, or reduces the frequency, rate or extent of the directed movement of norepinephrine into a cell. (Gene Ontology, GO_0051622)
Genes: SNCA

## definitive erythrocyte differentiation
Erythrocyte differentiation which occurs as part of the process of definitive hemopoiesis. (Gene Ontology, GO_0060318)
Genes: CDK5RAP3, TGFBR3

## folic acid transport
The directed movement of folic acid (pteroylglutamic acid) into, out of or within a cell, or between cells, by means of some agent such as a transporter or pore. Folic acid is widely distributed as a member of the vitamin B complex and is essential for the synthesis of purine and pyrimidines. (Gene Ontology, GO_0015884)
Genes: ABCC5, FOLR2, FOLR3, PDPN, SLC19A1, SLC46A1

## positive regulation of circulating fibrinogen levels
Genes: B4GALT1

## plasmacytoid dendritic cell differentiation
Genes: IRF8

## regulation of amino acid transport
Any process that modulates the frequency, rate or extent of the directed movement of amino acids into, out of or within a cell, or between cells, by means of some agent such as a transporter or pore. (Gene Ontology, GO_0051955)
Genes: ACE2, CLTRN, SLC43A1, SLC43A2

## regulation of sterol transport
Any process that modulates the frequency, rate or extent of the directed movement of sterols into, out of or within a cell, or between cells, by means of some agent such as a transporter or pore. (Gene Ontology, GO_0032371)
Genes: APOA4, APOC1, C1D, OSBPL6, TSPO

## negative regulation of mitophagy
Genes: FBXL4, PINK1, PPTC7, RBX1, TSC2, VPS13C

## establishment of T cell polarity
The directed orientation of T cell signaling molecules and associated membrane rafts towards a chemokine gradient or a contact point with antigen presenting cell. (Gene Ontology, GO_0001768)
Genes: CCL19, CCL21, CCR7, CRTAM, SCRIB

## lens fiber cell apoptotic process
Any apoptotic process in a lens fiber cell. Lens fiber cells are elongated, tightly packed cells that make up the bulk of the mature lens in a camera-type eye. (Gene Ontology, GO_1990086)
Genes: SIX3

## negative regulation of protein refolding
Any process that decreases the rate, frequency, or extent of protein refolding. Protein refolding is the process carried out by a cell that restores the biological activity of an unfolded or misfolded protein, using helper proteins such as chaperones. (Gene Ontology, GO_0061084)
Genes: BAG5, SNRNP70

## muscle cell fate determination
The cell fate determination process in which a cell becomes capable of differentiating autonomously into a muscle cell regardless of its environment; upon determination, the cell fate cannot be reversed. (Gene Ontology, GO_0007521)
Genes: MEF2C, TBX2

## polyamine deacetylation
Genes: HDAC10, HDAC6

## negative regulation of synaptic transmission, glutamatergic
Any process that stops, prevents, or reduces the frequency, rate or extent of glutamatergic synaptic transmission, the process of communication from a neuron to another neuron across a synapse using the neurotransmitter glutamate. (Gene Ontology, GO_0051967)
Genes: ATAD1, DRD2, DRD3, GRIK3, HCN1

## renal vesicle morphogenesis
The process in which the anatomical structures of the renal vesicle are generated and organized. The renal vesicle is the primordial structure of the nephron epithelium, and is formed by the condensation of mesenchymal cells. (Gene Ontology, GO_0072077)
Genes: LHX1

## negative regulation of neurotransmitter uptake
Any process that stops, prevents, or reduces the frequency, rate or extent of the directed movement of a neurotransmitter into a neuron or glial cell. (Gene Ontology, GO_0051581)
Genes: GPM6B, NANOS1, SNCA

## germinal center B cell differentiation
The process in which a B cell in the spleen acquires the specialized features of a germinal center B cell. Germinal center B cells are rapidly cycling B cells which have downregulated IgD expression and exhibit high levels of binding by peanut agglutinin (PNA). (Gene Ontology, GO_0002314)
Genes: IL21, IL6, PHF14, POU2AF1

## corticotropin secretion
The regulated release of corticotropin by a cell. Corticotropin hormone is a polypeptide hormone synthesized and secreted from corticotropes in the anterior lobe of the pituitary gland in response to corticotropin-releasing hormone (CRH) released by the hypothalamus. (Gene Ontology, GO_0051458)
Genes: CRHR1

## putrescine transport
The directed movement of putrescine into, out of or within a cell, or between cells, by means of some agent such as a transporter or pore. Putrescine is 1,4-diaminobutane, the polyamine formed by decarboxylation of ornithine and the metabolic precursor of spermidine and spermine. (Gene Ontology, GO_0015847)
Genes: SLC22A1, SLC22A2, SLC47A1

## regulation of meiosis I
Any process that modulates the rate, frequency, or extent of meiosis I, a cell cycle process comprising the steps by which a cell progresses through the first phase of meiosis, in which cells divide and homologous chromosomes are paired and segregated from each other, producing two daughter cells. (Gene Ontology, GO_0060631)
Genes: WEE2, ZWINT

## L-tryptophan catabolic process to acetyl-CoA
Genes: TDO2

## forebrain generation of neurons
The process in which nerve cells are generated in the forebrain. This includes the production of neuroblasts from and their differentiation into neurons. (Gene Ontology, GO_0021872)
Genes: LOC102724023, METTL14, METTL3

## protein transport into membrane raft
The directed movement of a protein into a membrane raft. Membrane rafts are small (10-200 nm), heterogeneous, highly dynamic, sterol- and sphingolipid-enriched membrane domains that compartmentalize cellular processes. (Gene Ontology, GO_0032596)
Genes: ATP1B1, CD24, RFTN1

